# lung alveolus

Organism: Mus musculus
Source: Alliance of Genome Resources curated wild-type expression
Aspect: anatomical structure

Genes expressed here (91):
- Brk1 (BRICK1, SCAR/WAVE actin-nucleating complex subunit): (TS28, knock-in reporter) PMID:20861187
- Axl (AXL receptor tyrosine kinase): (TS28, knock-in reporter)
- Lama3 (laminin, alpha 3): (TS28, RNA in situ) PMID:34927678; (TS26, RNA in situ) PMID:34927678; 1 more
- Lamb1 (laminin B1): (TS28, immunohistochemistry) PMID:7898049
- Sema5a (sema domain, seven thrombospondin repeats (type 1 and type 1-like), transmembrane domain (TM) and short cytoplasmic domain, (semaphorin) 5A): (TS28, knock-in reporter)
- Slc40a1 (solute carrier family 40 (iron-regulated transporter), member 1): (TS28, knock-in reporter)
- Adipor2 (adiponectin receptor 2): (TS28, knock-in reporter)
- Kdr (kinase insert domain protein receptor): (TS27, RNA in situ) PMID:34927678; (TS28, RNA in situ) PMID:34927678; 1 more
- Ppm1g (protein phosphatase 1G (formerly 2C), magnesium-dependent, gamma isoform): (TS28, knock-in reporter)
- Cxcl12 (C-X-C motif chemokine ligand 12): (TS28, immunohistochemistry) PMID:19462459
- Lipg (lipase G, endothelial type): (TS28, RNA in situ) PMID:10318835
- Ppp1r14a (protein phosphatase 1, regulatory inhibitor subunit 14A): (TS25, immunohistochemistry) PMID:19437030
- Foxp2 (forkhead box P2): (TS28, immunohistochemistry) PMID:20553735
- Ppm1f (protein phosphatase 1F (PP2C domain containing)): (TS28, knock-in reporter)
- Sftpc (surfactant associated protein C): (TS26, RNA in situ) PMID:12941618; (TS26, RNA in situ) PMID:34927678; 10 more
- Gsk3b (glycogen synthase kinase 3 beta): (TS28, knock-in reporter)
- Atp1a1 (ATPase, Na+/K+ transporting, alpha 1 polypeptide): (TS26, RNA in situ) PMID:7573462; (TS27, RNA in situ) PMID:7573462; 1 more
- Acvrl1 (activin A receptor, type II-like 1): (TS28, knock-in reporter)
- Fermt1 (fermitin family member 1): (TS24, immunohistochemistry) PMID:25591451
- Fzd1 (frizzled class receptor 1): (TS28, knock-in reporter)
- Thbd (thrombomodulin): (TS28, immunohistochemistry) PMID:8937744
- Chst3 (carbohydrate sulfotransferase 3): (TS28, knock-in reporter)
- Mapkapk2 (MAP kinase-activated protein kinase 2): (TS28, knock-in reporter)
- Aff1 (AF4/FMR2 family, member 1): (TS25, RNA in situ) PMID:9365243
- Ndrg2 (N-myc downstream regulated gene 2): (TS28, immunohistochemistry) PMID:16520977
- Lmbr1l (limb region 1 like): (TS28, knock-in reporter)
- Tnc (tenascin C): (TS27, knock-in reporter) PMID:1383086
- Lats2 (large tumor suppressor 2): (TS28, knock-in reporter)
- Mtmr2 (myotubularin related protein 2): (TS28, knock-in reporter)
- Smad1 (SMAD family member 1): (TS28, immunohistochemistry) PMID:17823941
- Lamp3 (lysosomal-associated membrane protein 3): (TS25, immunohistochemistry) PMID:40118055; (TS26, immunohistochemistry) PMID:40118055
- Hmox1 (heme oxygenase 1): (TS26, immunohistochemistry) PMID:37480265
- Apoc2 (apolipoprotein C2): (TS28, RNA in situ) PMID:21059267; (TS28, immunohistochemistry) PMID:21059267
- Fbln5 (fibulin 5): (TS27, RNA in situ) PMID:34927678; (TS28, RNA in situ) PMID:34927678; 1 more
- Ptprk (protein tyrosine phosphatase receptor type K): (TS26, RNA in situ) PMID:9510027
- Adcy7 (adenylate cyclase 7): (TS28, knock-in reporter)
- Foxa2 (forkhead box A2): (TS26, immunohistochemistry) PMID:8813084; (TS25, immunohistochemistry) PMID:8813084
- Slc9a6 (solute carrier family 9 (sodium/hydrogen exchanger), member 6): (TS28, knock-in reporter)
- Gja1 (gap junction protein, alpha 1): (TS28, immunohistochemistry) PMID:16720372
- Flcn (folliculin): (TS28, knock-in reporter) PMID:19843504
- Col4a1 (collagen, type IV, alpha 1): (TS28, RNA in situ) PMID:34927678; (TS26, RNA in situ) PMID:34927678; 1 more
- Mtor (mechanistic target of rapamycin kinase): (TS27, immunohistochemistry) PMID:19710174
- Cdkn1a (cyclin dependent kinase inhibitor 1A): (TS28, RNA in situ) PMID:34927678
- Atp1b1 (ATPase, Na+/K+ transporting, beta 1 polypeptide): (TS28, RNA in situ) PMID:7573462
- Sftpb (surfactant associated protein B): (TS26, RNA in situ) PMID:12829717; (TS25, immunohistochemistry) PMID:8813084; 2 more
- Macf1 (microtubule-actin crosslinking factor 1): (TS25, RNA in situ) PMID:8954775
- Sftpa1 (surfactant associated protein A1): (TS26, RNA in situ) PMID:12829717
- Ptprm (protein tyrosine phosphatase receptor type M): (TS28, knock-in reporter) PMID:12895029
- Kcnj13 (potassium inwardly-rectifying channel, subfamily J, member 13): (TS28, knock-in reporter) PMID:26402555
- Irx1 (Iroquois homeobox 1): (TS28, immunohistochemistry) PMID:28746823
- Bcl2 (B cell leukemia/lymphoma 2): (TS26, immunohistochemistry) PMID:8030757
- Egfr (epidermal growth factor receptor): (TS27, immunohistochemistry) PMID:19710174
- Ca4 (carbonic anhydrase 4): (TS28, RNA in situ) PMID:34927678; (TS27, RNA in situ) PMID:34927678; 1 more
- Adgre5 (adhesion G protein-coupled receptor E5): (TS28, knock-in reporter)
- Pdpn (podoplanin): (TS26, immunohistochemistry) PMID:28811219; (TS27, immunohistochemistry) PMID:28811219
- Serpinb2 (serine (or cysteine) peptidase inhibitor, clade B, member 2): (TS28, immunohistochemistry) PMID:8902998
- Capn7 (calpain 7): (TS28, knock-in reporter)
- Psap (prosaposin): (TS28, RNA in situ) PMID:7992842
- Rras2 (RAS oncogene related 2): (TS28, knock-in reporter) PMID:22535521
- Nkx2-1 (NK2 homeobox 1): (TS25, immunohistochemistry) PMID:8813084; (TS26, immunohistochemistry) PMID:21824517; 3 more
- Ager (advanced glycosylation end product-specific receptor): (TS26, immunohistochemistry) PMID:40118055
- Icam1 (intercellular adhesion molecule 1): (TS28, immunohistochemistry) PMID:8937744
- Grk5 (G protein-coupled receptor kinase 5): (TS28, knock-in reporter)
- Tlr4 (toll-like receptor 4): (TS25, immunohistochemistry) PMID:40118055; (TS26, immunohistochemistry) PMID:40118055
- Tgfbi (transforming growth factor, beta induced): (TS27, RNA in situ) PMID:34927678
- Hmgn2 (high mobility group nucleosomal binding domain 2): (TS25, RNA in situ) PMID:9727833
- Adgre1 (adhesion G protein-coupled receptor E1): (TS27, immunohistochemistry) PMID:9560474; (TS26, immunohistochemistry) PMID:9560474; 2 more
- Adamts6 (ADAM metallopeptidase with thrombospondin type 1 motif 6): (TS26, RNA in situ) PMID:41399538
- Phpt1 (phosphohistidine phosphatase 1): (TS28, immunohistochemistry) PMID:19396692
- Adgrb2 (adhesion G protein-coupled receptor B2): (TS28, knock-in reporter)
- Lpl (lipoprotein lipase): (TS28, immunohistochemistry) PMID:21059267; (TS28, RNA in situ) PMID:21059267
- Hopx (HOP homeobox): (TS28, RNA in situ) PMID:34927678; (TS27, RNA in situ) PMID:34927678; 1 more
- Il33 (interleukin 33): (TS25, immunohistochemistry) PMID:24076135
- Map7 (microtubule-associated protein 7): (TS26, RNA in situ) PMID:9745708
- Ism1 (isthmin 1, angiogenesis inhibitor): (TS27, immunohistochemistry) PMID:24675886
- Usp22 (ubiquitin specific peptidase 22): (TS28, RNA in situ) PMID:16378762
- Cacna1c (calcium channel, voltage-dependent, L type, alpha 1C subunit): (TS28, knock-in reporter)
- Ctsc (cathepsin C): (TS28, knock-in reporter)
- Atp8a1 (ATPase phospholipid transporting 8A1): (TS28, knock-in reporter)
- Akt1 (Akt serine/threonine kinase 1): (TS27, immunohistochemistry) PMID:19710174
- Muc1 (mucin 1, transmembrane): (TS26, immunohistochemistry) PMID:1425334
- Adam17 (a disintegrin and metallopeptidase domain 17): (TS26, immunohistochemistry) PMID:11254358
- Hmox2 (heme oxygenase 2): (TS26, immunohistochemistry) PMID:37480265
- Aqp5 (aquaporin 5): (TS26, RNA in situ) PMID:12941618
- Mrc1 (mannose receptor, C type 1): (TS27, immunohistochemistry) PMID:9560474; (TS28, immunohistochemistry) PMID:9560474; 1 more
- Tgfbr1 (transforming growth factor, beta receptor I): (TS28, knock-in reporter)
- Col4a3 (collagen, type IV, alpha 3): (TS27, RNA in situ) PMID:34927678; (TS26, RNA in situ) PMID:34927678; 1 more
- Smad4 (SMAD family member 4): (TS28, immunohistochemistry) PMID:17823941
- Timp3 (tissue inhibitor of metalloproteinase 3): (TS26, RNA in situ) PMID:40118055
- Abhd2 (abhydrolase domain containing 2): (TS28, knock-in reporter) PMID:15721306
- Nr3c1 (nuclear receptor subfamily 3, group C, member 1): (TS26, immunohistochemistry) PMID:21824517

Further genes annotated to more specific terms (64):
- Tmem116 (transmembrane protein 116)
- Npas1 (neuronal PAS domain protein 1)
- Cebpd (CCAAT/enhancer binding protein delta)
- Chrna5 (cholinergic receptor, nicotinic, alpha polypeptide 5)
- Tcf7 (transcription factor 7, T cell specific)
- Col1a2 (collagen, type I, alpha 2)
- Myb (Myb proto-oncogene, transcription factor)
- Twsg1 (twisted gastrulation BMP signaling modulator 1)
- Grhl2 (grainyhead like transcription factor 2)
- Cdh1 (cadherin 1)
- Phf14 (PHD finger protein 14)
- Creb1 (cAMP responsive element binding protein 1)
- Col1a1 (collagen, type I, alpha 1)
- Cep164 (centrosomal protein 164)
- Dspp (dentin sialophosphoprotein)
- Tgfbr2 (transforming growth factor, beta receptor II)
- Pdlim7 (PDZ and LIM domain 7)
- Napsa (napsin A aspartic peptidase)
- Pdgfra (platelet derived growth factor receptor, alpha polypeptide)
- Gprc5a (G protein-coupled receptor, family C, group 5, member A)
- Lepr (leptin receptor)
- Ace2 (angiotensin converting enzyme 2)
- Tcf7l2 (transcription factor 7 like 2, T cell specific, HMG box)
- Shh (sonic hedgehog signaling molecule)
- Ksr1 (kinase suppressor of ras 1)
- Cebpa (CCAAT/enhancer binding protein alpha)
- Vim (vimentin)
- Nkx2-9 (NK2 homeobox 9)
- Vegfa (vascular endothelial growth factor A)
- Epas1 (endothelial PAS domain protein 1)
- Adgrf5 (adhesion G protein-coupled receptor F5)
- Scpep1 (serine carboxypeptidase 1)
- Satb1 (special AT-rich sequence binding protein 1)
- Tcf7l1 (transcription factor 7 like 1 (T cell specific, HMG box))
- Thbs3 (thrombospondin 3)
- Foxa1 (forkhead box A1)
- Lrrk2 (leucine-rich repeat kinase 2)
- Arf6 (ARF GTPase 6)
- Serpina5 (serine (or cysteine) peptidase inhibitor, clade A, member 5)
- Limk2 (LIM domain kinase 2)
- Osmr (oncostatin M receptor)
- Mki67 (antigen identified by monoclonal antibody Ki 67)
- Ctnnb1 (catenin beta 1)
- Sox9 (SRY (sex determining region Y)-box 9)
- Itga6 (integrin alpha 6)
- Nhs (NHS actin remodeling regulator)
- Ostf1 (osteoclast stimulating factor 1)
- Pdgfa (platelet derived growth factor, alpha)
- Lpcat1 (lysophosphatidylcholine acyltransferase 1)
- Mcrip1 (MAPK regulated corepressor interacting protein 1)
- Ccn2 (cellular communication network factor 2)
- Lmo4 (LIM domain only 4)
- Sfta3 (surfactant associated 3)
- Gata6 (GATA binding protein 6)
- Pecam1 (platelet/endothelial cell adhesion molecule 1)
- Fgfr4 (fibroblast growth factor receptor 4)
- Arg1 (arginase, liver)
- Fras1 (Fraser extracellular matrix complex subunit 1)
- Ncoa4 (nuclear receptor coactivator 4)
- Retnla (resistin like alpha)
- Cela1 (chymotrypsin-like elastase family, member 1)
- Fgfr2 (fibroblast growth factor receptor 2)
- Gpx1 (glutathione peroxidase 1)
- Vwa2 (von Willebrand factor A domain containing 2)

Identifier: EMAPA:32682
Parent terms: part of alveolar system
Child terms with annotated genes: left lung alveolus (2); alveolar wall (78); right lung alveolus (2); lung alveolar parenchyma (1)
